Organism: Homo sapiens
Source: TFLink, small- and large-scale evidence (part 5 of 5)

Targets, continued:
TTC32, RAD51C, MICALL2, GSTM4, RCAN3, JADE2, BRCC3, GALNT1, BTD, THEM4, COG1, CCDC134, SCYL2, BARD1, AMIGO3, BTBD19, ANKRD10, PPARD, MRS2, OXA1L, R3HCC1L, BAHD1, MDC1, PRSS48, TYW5,
CHIC1, VMA21, PTK7, CCR10, ZNF487, PPIH, MAX, TMEM260, CNNM4, XIRP1, PCYOX1L, SLC35H1, GPR87, SPCS1, KLHL41, OVCA2, KRTAP7-1, SIAE, TSPYL1, RAD54L2, CISD3, LPAR6, IMPDH1, ITIH2, SLC16A4,
SLC16A7, DCAF6, HP1BP3, CIITA, THBS1, N4BP2, XYLB, SIRT3, SLCO1B3, AKAP11, SPARC, GPRASP3, CCDC197, LGALS8, ESRP1, TNFRSF9, RARRES1, TSLIG3C, ELK1, MXD4, PIM1, TKFC, DALRD3, ME2, DPH6,
RO60, ACKR2, XKR8, IQANK1, NSUN4, CALML4, CADM4, SULT4A1, RAD52, KRTAP4-6, SCYL3, ENTREP2, NRBP2, LIN37, SLC4A7, EID2B, MMP28, RNF41, CORO1B, ZNF318, CNTROB, EPS15, TAGLN, CYB5R4, FUT1,
IL11, FAM53A, STXBP2, C11orf24, ENC1, SIDT1, DRP2, TTYH2, GNG4, SIGLEC6, SERPINI2, PNRC1, ENTPD5, POLD2, CYB561A3, TIMM17A, FAM111B, RFXAP, ZNF550, CRNKL1, RALBP1, HYLS1, GBGT1, CDIPT, SQSTM1,
MTRR, APOL3, C6orf15, RHBDD3, CHMP2B, MMP13, SLC12A2, SYNGR2, RTF2, ZNF655, BIK, GALNT4, ASTN2, AMD1, TSFM, COX20, ZNF70, HLCS, BEAN1, SLC25A45, LEPROT, INTS2, PITPNB, DTX4, LEMD1,
PIGP, ZSCAN10, PPRC1, SOWAHD, PIP4K2C, AKAP6, ZNF35, KIDINS220, ABLIM1, EXO1, RNF138, DPP9, ZC3H12A, MSX2, ING5, NPIPB2, C17orf107, ZIC5, SHKBP1, GRINA, GDPD1, MAP3K13, VPS13B, NAA10, NEURL1B,
FAHD2A, GPR37, LDHC, VAMP8, UPF1, CAPN1, CHCHD7, STK25, AZGP1, UNKL, MKS1, ABT1, ITGBL1, RANBP1, ARSF, ABRACL, IKZF4, GSDMA, CCDC28A, ITPRIPL2, C20orf203, GALC, SFRP4, CYP17A1, COPS9,
PAQR6, NTNG1, MIR9-1HG, EFNB3, AGBL2, MIDN, C1orf210, DGCR6L, IGLV9-49, TTLL1, ARL5A, SUMO1, GSE1, SCARF2, NTMT1, MRPL54, HAMP, SF3B4, ADK, IFIT3, ANKRD54, RXFP4, USP46, PROZ, SLCO3A1,
ZFR2, RNASET2, EIF4A2, NHS, HELZ2, RYK, ARL3, OFCC1, PCDHGB1, GBP2, ERCC5, ATP1A1, ASB15, E2F3, RSPH14, GAS2, SLC28A1, TTC14, BMP4, PLIN2, SEC22C, ABHD14A-ACY1, DHX38, FOXO1, NIT2,
ZNF556, ACTRT2, RPS4X, ALDH1L1, STEAP1, KNL1, PPIP5K2, EVA1A, DENND5B, ARL4A, NDUFAB1, CDHR4, DNLZ, CFAP251, FBLIM1, TANK, ATP6V1B2, GCHFR, AFTPH, DUSP6, PDE9A, HOMER1, HOXA1, ZNF177, ZNF605,
TSPYL4, ESD, CHEK2, PDCL3, HEXIM2, ALG5, RNASE8, EPB41L1, HAVCR1, JAG1, RNF212B, ZAP70, ZNRD2, MRE11, MORC1, MAPK8IP3, BRD1, NACC1, TTLL3, SMIM35, MAP3K21, CNN1, TUBB, AIMP1, CYP2C18,
NPL, MYO15A, IKZF2, VSX2, NFKB2, CHST12, SLC12A6, CEACAM7, YIPF3, STX11, SLC8A2, TRMT10C, HTT, OSBPL2, PGF, UNC13B, LRRC63, MCM3AP, CMTM1, ZFHX3, PDZD2, PSMD12, ID2, IDNK, PBX2,
MTFP1, DYRK1B, FAIM, CSTF2T, ANKRD31, GJB5, UXT, RNF25, PLEKHN1, RENBP, ALKBH1, SNRPE, VPS13A, IL21R, SLC10A4, PNMA8C, PEMT, NRAP, GALNT11, RLF, MC1R, ZSWIM1, COMMD8, BCL11A, FAM227B,
NUDCD3, FCSK, PIH1D1, BRPF3, HINT2, HAUS2, PLGLB1, EIF2B4, SEMA3D, CCDC82, IL31RA, ELF2, TAF4, ORMDL1, PGGHG, BMI1, APLP1, SLC17A5, SLC26A7, WDR89, AIFM1, PPP2R1B, AMIGO2, MYPN, NAA15,
PIP5K1B, KLHL32, PGM1, CAPN6, SMIM22, CENPM, SLC41A3, NOTO, GUCA2A, POLR2B, WIPI1, TMEM184C, QNG1, GAS2L3, B4GALT3, RTCA, CLIC4, ZKSCAN7, ADGRE5, ZNF548, CYP2B6, RASAL2, DHRS7, FMO4, PARG,
ZNF414, TOMM70, ANP32A, TMEM198, MCM5, TMEM247, CEBPD, EIF3B, RNF135, ESCO1, PPP1R10, SLC3A1, CABLES1, POLG2, TGFBR2, KSR1, C11orf16, PAX6, NKAIN1, NWD1, FAM168B, PRKCI, CYFIP1, CCDC171, UTP15,
CXCL5, ZMAT4, ZNF837, ING3, PDGFD, DNAI4, DBN1, TTL, FERMT1, MIX23, SSBP2, SPATA25, SERPINB2, IRF2, ZFP92, MAP1LC3B2, SNRPG, CFAP46, TMEM138, CISD2, HSPB2-C11orf52, NUP85, ILRUN, ANO4, LHB,
CTC1, MAGED1, BIN2, CCDC102B, TRAIP, SNAPC5, MRPS33, TMEM231, CHSY1, OLR1, AGR2, SIRAL2, GFPT1, DPYS, ABTB1, ZMYM1, PIK3AP1, CDC42SE2, IRF1, PRRT2, ECD, INSYN2A, MASTL, RP1, ZNF587B,
CFAP100, MRPS18C, MAGIX, ZEB2, UBE2L5, SYN1, NLRP6, TUBB6, KLHL23, HDAC4, FYB2, ATL2, CDV3, ZNF684, EXD3, ZNFX1, YY1AP1, GPR149, TP53, TMEM141, DPYSL4, GAPDH, SLC26A4, GLMP, FRMD8,
ZNF749, ZNF14, DUSP12, PSMD10, ERP29, KCTD11, FNIP1, ACACA, ZNF700, H2BC13, ECSIT, KHDRBS1, CRTC2, SEC14L5, LARS1, ZNF675, VIT, ATP5MC3, ACSL3, MAN1B1, PAAT, SCARF1, AMH, APOLD1, TBPL1,
EDIL3, CFAP119, MTHFD1L, CHST11, HAVCR2, FANCG, RETREG1, CTNNBL1, NOP16, SMIM19, ZNF91, ABRAXAS2, ZBTB44, THAP6, CPNE8, RANBP9, PTS, FKBP9, KCNT1, ACO2, RAB5IF, FBLN7, GOLGA2, ANKRD17, NKAIN2,
TBC1D13, IGFBP1, RSF1, HSF2, RND2, UBE2T, ATP5MJ, TASOR, STAT6, BET1L, ZNF620, OPHN1, PTPRO, SRBD1, PCBP2, PALS1, LMO3, ALG10B, MED12L, CLN8, MFAP5, ASIP, CHRNA4, EMCN, SLC10A1,
ESRRG, METTL5, ST3GAL1, LRRC4B, BLM, VIP, ECI2, KREMEN1, TMEM98, TSTD1, PPP1R1B, RDH11, PLPP5, OOSP3, ANKRD22, MTFR1, IQCF1, SRI, CAAP1, FAM194C, TSLIG3A, POLK, VCAM1, OR6A2, DNTTIP2,
TBCEL, RAD51AP2, TK2, MYG1, KLHL9, GABRA3, SRRM5, TIFA, PDE5A, GUCY1B1, ZFP90, DNAJB8, RFX1, WNT7A, LILRA2, TTC12, NGF, SLC13A3, NPM2, CDKL3, PIK3CG, HRAS, SCGB2B2, AASDHPPT, PRDM2,
LDLRAP1, TG, CPSF7, TANGO6, GLUL, CCDC124, PLXNB2, KIAA1191, SERPINB5, CRLS1, UGT3A1, USPL1, GNAQ, UGT2B4, NUP188, RASL11B, SACK1E, SSPOP, EIF4E1B, PDGFB, SDR16C5, FOXRED2, ADIPOR1, ZNF430, S100A1,
GCK, TMEM179, CYP20A1, MDN1, ZSCAN20, CCNE1, F2R, SETDB2, MRPL15, WDR87, PTEN, FBXO8, WARS1, EEF1AKMT4-ECE2, PLD6, SLC25A1, CCSER1, MAD2L1, TOB2, CGREF1, TAP2, PHLDA2, RAB11A, SAXO1, SDR42E2,
VAC14, SHMT1, TSPOAP1, IL12A, MIP, KDM2A, ANKRD50, SCEL, TNFRSF10C, DCUN1D3, CYP4A11, IPPK, SCGB3A2, TXNL4A, EPB41L4B, CACNG6, SSTR5, ZSCAN2, AACS, MTCL1, MED23, BRI3, GOLGA8B, MRFAP1L1, NR1D1,
NME1, CCDC184, RARG, NUP43, FASTKD5, CDC40, MRPS5, GHSR, ADGRE2, ESR2, FAM178B, GIT2, CEACAM21, CSMD2, PTGES3, COL4A5, GZMM, FBXO22, GLOD4, ZNF107, STX18, NCBP2AS2, THAP9, DNAAF11, PARP12,
SLC26A11, ACTBL2, LITAFD, DLGAP1, PITX1, FOXK1, SLC1A3, TAC1, IRX5, H1-3, PELI3, TNFRSF10B, TMEM59, MARCOL, SGTB, SMG1, ASPHD1, MRGPRX4, CCDC86, SLC12A9, HPS4, ZFP30, C11orf21, KTI12, ZNF445,
CAMK2N2, USP12, TIMM9, SORBS3, SIPA1L2, PYY, AKR1B1, TRPM2, CD82, ZNF367, CTRB1, SYNGAP1, MAT2A, WDR33, TSPAN4, CA5B, ACTR10, PPP2R3B, LRRK1, RPS19, SLC25A22, MAP2K3, EZR, ZC3H11D, SMKR1,
EGFL7, H2AZ2, AVEN, NDUFS6, NACA2, ZFYVE27, DDX60, ACP3, INTS15, THAP7, MYCBPAP, TUBB4B, KIFC2, KLHL40, MAGOH, RLN3, CYP2F1, SERPINA10, ZNF467, MED22, ARFIP1, UBR5, TOM1L2, LSM11, ZNF608,
VEGFA, NUCB1, KIAA0319L, ZNF385C, HLA-G, TSPAN13, TNNI1, SLC4A8, ZNF506, CCDC137, IL9R, PIERCE2, PI4K2A, THBD, MCRIP2, PTPRN2, PRRG2, BTAF1, FHL1, LONP2, CSF1R, DHDH, RPS5, NUP205, GAB1,
NRF1, SEMA4B, CDC16, MARCKSL1, ZNF30, DBF4B, HHLA2, GGA3, PGBD5, HSPD1, MAP2K6, TET1, ZRSR2, ZNF714, PDIA6, GPX5, TSNAX-DISC1, ACP6, MMGT1, GLO1, ZSCAN32, DZIP3, NRBP1, SS18, RIF1,
GMNC, RPL30, KAZALD1, DDX41, CALM1, VMA22, SYT12, PIK3C2A, TLCD4, G6PC3, MAN2B2, TSTD2, SLC71A3P, SNORC, GIPC1, STARD6, CYTH2, HSPA12A, PPP1R9B, PACRG, MBOAT1, CASTOR3P, HOXC10, DYNLT1, DRAP1,
RRP12, C1orf56, COL21A1, MTHFD2, PRDM6, ZGRF1, SKA3, NRBF2, HIGD2B, NDP, CTAGE1, ADIPOQ, HDAC2, INPP5F, NAB2, LYZL6, RMDN1, CNEP1R1, NME4, FCGR3A, SNAP29, PTGFR, UMPS, TNFAIP3, CAVIN2,
DNAJB6, OXSM, GLRA2, ACAD9, HNRNPUL1, TAF9, MYL12A, ZNF513, ADGRL3, SLC19A2, ARV1, ATXN1L, SPEN, TBCE, SSC4D, RNF8, LRRC37A3, DTWD1, RD3L, SLCO2B1, ANKS3, FGF22, TTC17, SLX4IP, PNPO,
PSD4, TCN2, TEN1, CTSK, PLPP2, RNASE6, MRPL46, PSCA, PPP1CA, ULK3, P2RX7, PRKRA, XRRA1, ZNF600, DDX56, CFL2, FRRS1L, TRIM46, ZNF84, ERLEC1, SCN8A, PRSS16, PSMD4, BRF2, ZNF641,
ERP27, FBXW2, COPE, ST13, CD6, CREG1, CAMK2G, TNFAIP1, TBC1D16, DIRAS3, PSME4, PRDX2, ZNF146, TMEM192, GNB1L, ADAM19, PRKCQ, GPAA1, SHQ1, LDLR, CHLSN, C15orf40, SENP7, HSPA14, IL27,
LGI4, CPA5, TRAJ59, RAD17, ANKRD52, TIGD1, MSRB2, PDGFC, OSBP, ADGRG3, RAMP1, PCGF3, CRTC3, MPHOSPH10, TP53I11, RUBCN, UTRN, MEF2C, GLYATL1, KLHDC7A, KRT3, CLCA2, FGF21, ZDHHC20, ZFP37,
CRISP3, FAM111A, SPEF1, PGBD2, PCLAF, XK, KLHL18, ZSWIM2, DUSP11, FABP6, TUBGCP6, RBAK-RBAKDN, API5, RMDN3, TRPM3, PPP1R35, ZNF844, PIN4, CCDC40, ILK, KBTBD8, ADCK2, MMP3, CXCL12, TRIP11,
TMED4, LGR4, LMO7DN, KLHDC8B, KCNA7, RAP2B, SLC48A1, ST3GAL2, RFC1, IL18RAP, ZNF485, LYNX1, ACIN1, TMED8, PIWIL4, MARCHF6, TGDS, MTRF1, SEC61A2, SYNE1, THAP11, SLC22A7, SEC61G, SIRPD, RIOX1,
REXO1, RBM45, PCNX1, TMEM47, PGAP3, VPS37D, RP1L1, ANKRD35, NPTX2, PPM1H, SNX5, WDR12, PTDSS2, METTL13, ZNF571, CIPC, POLR2G, TJP3, HDAC7, ELF3, C3orf38, MCF2L, GTF2IRD1, RHCE, ZNF696,
ZFYVE16, HSPB3, GRIN1, CACNA1A, RHOV, GRIN2D, DAPK3, PRKCB, ACTR3C, RPS7, NCALD, CFAP99, ERCC6, CHURC1, ANKS1B, DAD1, FAM234A, RHOA, NANOS3, RHOT2, SEC62, RPL37, FNDC4, PITPNM1, PANX1,
CD164, NOLC1, HOXA6, GPATCH2L, TIMM29, BCAM, MEIS1, SENP5, TTPAL, SCYGR2, ACOT8, DNAAF10, TMEM139, TKT, C16orf95, ESRP2, FAM3A, ZNF788P, PABPN1, CACNA1S, CEBPB, TTC6, RNF26, GDAP1, CHPF2,
DNAJA3, RPGRIP1L, PHACTR2, RNF214, ATF1, VPS25, FAAP100, TMEM123, DCAF4L2, ARMCX4, QRSL1, NSG2, EPHA3, LYSMD3, TSR1, CARMIL2, BAP1, RGPD4, ARHGEF10, LUC7L, ZMPSTE24, GET3, BTG1, SLC35C1, RMND5B,
INHBA, DOCK7, KRTAP3-1, KEAP1, NXF1, ZNF630, COX7B, FAM86C1P, RCAN1, EEF1AKMT1, CD58, SH3BGR, CALD1, ESM1, SPECC1L, GPATCH11, CCSER2, ARHGAP24, KDM4C, DPYSL2, RPL22, GPN2, ADIPOR2, CISD1, GOT1,
FRA10AC1, PCP4L1, TDO2, AIMP2, SSTR1, ERICH1, RPEL1, FZD6, BCL2L2, TDRD1, PARD3B, LDB3, TFPI2, SPMIP4, SYDE2, SMO, RASIP1, ADGRG7, CRIM1, FAM24B, SLFN12L, PRCC, ZSCAN29, METTL14, SALL4,
NIPSNAP2, ANKDD1A, APCDD1, AMDHD1, PHYHIPL, CRYGN, PLPPR1, SPRED3, PNMA3, LHX2, SERGEF, CRTAP, IMP3, ARHGAP1, XPNPEP1, IRF7, IKZF5, LRRC23, TMEM40, CAPZB, ASB7, TRAFD1, RPS6KA1, BTBD10, ADAR,
TSPAN18, PTPN4, MRPS18A, NRIP3, NCEH1, PADI4, ALX3, TUT1, SLTM, BSND, PNRC2, CDC42EP3, RSPH3, GPR83, ATAD3A, JTB, CAMSAP3, WAS, LRRC8B, COPS7A, DAPK2, LRRD1, OR51B6, RHOH, BLCAP,
SLIRP-OT1, SLC35E4, KASH5, SLC10A5, TMEM214, PLA2G4F, LAMTOR5, HMGB3, AKR1B10, GPR85, NCOA4, ASXL3, NAV2, CEP63, ZFP1, CPVL, RNF34, SNX1, SARS2, CYP39A1, YAP1, PDZD4, CCDC88C, RBX1, TRGV8,
THSD8, NMU, RNPS1, KIF9, SYS1-DBNDD2, NFYB, CASK, HCRTR1, RNASE4, MMP19, GTSF1, PLAAT3, MMRN2, DNMT3B, CAMK2B, SUSD1, CD177, PDLIM1, CHRM4, SAMTOR, LEF1, SUOX, RPUSD4, SLC29A1, BEST3,
TMEM102, FAM220A, BLOC1S6, SDHAF3, IL17F, ALDOA, PDE6D, TCF12, TLR7, CAPN2, SLC40A1, NFIX, ZBED6, PSMC2, RPA1, RGS9, GPER1, MIB1, ANKUB1, FN1, YBEY, FBXW5, DNAH10OS, OR2L5, COMMD9,
ABHD15, PPWD1, EPHX3, STAM2, CAMK1G, ADD2, ARID5A, ATP6AP1L, USP21, APOC2, LACC1, GPRIN1, ZFP41, TNXB, XTBD1, KCND2, IVNS1ABP, ZNF75D, SAMD8, RRM2B, MT-ND4, DERA, CTDSPL2, ALDH1A1, TRNT1,
FAM50B, TTLL9, DCAF12, SLC60A1, HOXB7, KCNMB4, POC1B, PHAF1, UBE2J2, IGFBP7, COPB1, CFAP144, IFI35, MRM2, DOP1B, DYNC2I1, CYLD, TRIM41, TMEM63C, SIGLECL1, BTF3L4, AK2, FZD10, AMPD3, HES7,
EPB41L4A, UGGT1, TRIM5, IRAK1, OR2M2, TMPPE, POP7, NDEL1, MT-ND4L, UFD1, CREBBP, FANCM, NR3C2, ALOX12, SCUBE1, ATP11B, FNDC8, POU4F1, KAT14, LEO1, GTF3C6, SCAF8, MEAK7, POLA1, GRID2,
FAM168A, CELF6, KCNE1, SNTB2, ZNF41, ANKRD12, SMARCA1, PISD, TLN2, DUSP2, NRDC, DDX39B, NHLRC2, SLC66A3, DGCR2, MARF1, AK6, PTPN18, FSCN1, PAM, ABCF2, LONP1, SLC2A9, PDIA3, PMP22,
PLA2G4A, SOX6, ARHGEF39, ZFAT, ITGB3, HIRIP3, CHPT1, KIF21B, PIP5K1C, ARNT2, PLEKHG5, NCOA2, ACE2, PLEKHA1, ICA1, PSMD13, PHKA2, BNIP5, PRR4, BTBD9, PHYHD1, GATA1, SENP6, ATP6V0D2, DCP2,
SMIM38, CBLN2, EDRF1, AARS1, KIFBP, ITGAX, PRKN, IL19, CLIP2, HEATR1, SHD, BPGM, IFI6, MX2, C19orf81, LMTK1, RAD50, MOCOS, PIMREG, MATR3, TM7SF3, H3-3A, FGG, COX19, SEPTIN1,
C21orf58, CPNE5, EFNB2, PRMT7, SBDS, TRPT1, TRMT2B, TTC5, ALKBH2, CNBD2, OSTC, SAP30BP, TCEA1, ALOX5AP, CD14, NR1H4, ZCCHC7, DCBLD2, RAB20, NYNRIN, USP5, FOSB, MON1B, SMAP2, RABIF,
SLC38A4, RUFY1, PCDH7, LSMEM1, ENTPD8, ABCB1, MBNL1, ATP2A2, FOXA1, UBE2D4, INPP4B, SV2A, CFAP206, BAG3, CENPH, TTLL8, MRPL33, RAB23, VASN, SYCE2, SLC35A3, PABPC1, ZNF518B, SETD5, MBD3,
COQ4, THG1L, GMCL1, LIG3, ELMOD1, PCF11, DNAJC16, ARSD, TGFBRAP1, TFE3, FAM110A, GSTK1, PCDHGA7, UNC80, SLC6A17, CTF1, CAV1, ATG12, CENPE, TOP2A, EVC, SLC5A3, ACER2, CASZ1, ADAMTS3,
KRT19, FBXO48, BCAR1, ZNF106, MAGED2, WDR93, ZNF22, ZNF420, IFT43, CREB1, SLC4A11, COIL, PSMC3, ETFDH, USP33, NR1I2, UNK, GUSB, ATP4B, ACTR1B, CD4, OR52I1, FBXO10, CALCOCO2, CREBL2,
DISC1, PRPF40B, BLOC1S5, PRPF4, UQCRH, TNFRSF1B, TIPRL, SPINK4, CASP9, NUP98, TRBJ2-2, INA, RRAD, LYPD3, SAMD3, TOR1AIP2, ETFA, ZNF211, TXNDC9, CALR3, TMOD3, ZNF432, HAND2, WDR54, DHPS,
IGSF9, ATG7, RPS27AP5, PDHX, SGSH, SLC14A2, USP28, RPS10, DEGS2, ARL14EP, BOC, SDSL, PPP1R18, WNT10A, ADISSP, PLEKHA3, KIAA0319, ZBED8L, GATA4, H1-4, HSH2D, MUL1, COPS6, HPF1, BARHL1,
CA8, IL24, CD151, SHANK1, SLC5A2, WNK1, PIK3C3, CENPF, ZBTB7A, CCL5, UPF3A, ARAP2, PRUNE2, SCN5A, ENPP5, DIS3L, PCSK9, PNPLA8, PHAX, ZNF44, EFCAB11, H2BK1, PLA2G15, COL6A2, HIGD1A,
TFG, CASP8, PPP1R14A, B3GALNT1, MYOZ2, RPL15, EYA1, RELB, IDH3A, GRK2, OSBP2, CUEDC2, KLHL2, RPL12, ZFP14, GBX1, MSANTD3, NOL12, BLOC1S4, CRTAM, PARD6A, CPQ, ABCA7, LRRTM2, TSPAN11,
CDX1, ZFTA, KLHL42, EREG, IFT56, PLEKHJ1, ITPRIPL1, ACTR5, CABP5, OGFRL1, ATF4, OSBPL6, GPATCH2, DPY30, SELENOM, SLC43A2, CCL4L1, ZNF133, TCEAL7, FGB, HAO1, FRMD3, EXOC1, KLHDC1, SRP54,
POFUT1, CENPX, CATSPER4, LRMDA, CCND1, KLRK1, GABPB1, ZNF664, DICER1, CCAR2, HIBADH, NT5C, KRTAP27-1, SDHAF2, CNGA1, WDR37, ZNF468, NUDC, IRAG2, ZNF473, FECH, MED19, ZNF324, PTGES2, LY96,
CCNL2, MPND, CAVIN1, COBLL1, KLHL7, AP4E1, SLC36A4, CLDN2, PROC, ADCK1, NRTN, SULT1E1, ARMH1, CDPF1, SDHB, RIPK3, ZNF638, NOTCH3, WSCD1, TRIM54, GMEB1, CDHR3, ACOXL, ABHD17B, TXLNB,
CTXN2, DMPK, UBC, IL10RB, CHST15, SNURF, GRID2IP, BRCA1, COA8, PPCDC, STX8, GIPR, SHFL, SLC25A19, CCNYL1, C7orf57, CES3, SAA4, DCDC2B, REEP2, TIMM10, PKNOX1, RPUSD3, ACAP3, RPS10-NUDT3,
TDRKH, ERI3, PJA2, UBR7, PLXND1, TMOD2, UGT1A9, CD8A, DMXL1, COXFA4L3, MAP2K4, KRTAP10-11, KCNK9, DNASE1L2, GREM1, SERPINA3, SHPRH, CHD6, SPC25, PTPN6, PTPN22, IER3, LRFN3, PRRC2C, TINCR,
DCPH1, EVC2, IL18R1, LINC02694, LDHB, ZNF566, SUCLA2, RPL10, ZBTB5, SHARPIN, PALD1, ELAVL2, SPDEF, PRLHR, ATP5F1C, TARS3, MT2A, MEIOB, FAM120AOS, TRIM34, S100A13, CHST10, POFUT2, LTA4H, LRRC61,
PMEPA1, ARFIP2, RASL12, FHIP2A, DORIP1, PPHLN1, WDR18, MMP12, ANKRD55, EEF1E1, DMTN, GRWD1, GRIK3, NOL7, SNX3, PREPL, SH3GL3, BOD1L2, FCHO1, MICALL1, TUBA1B, BNIP2, ATP8B3, CCDC196, IL1R2,
NHLRC4, BAHCC1, EHD4, HAX1, HEXD, LSM4, POLG, CRYBB2, AGPAT2, IRX3, IBA57, RAD51B, CYGB, SIN3A, AGRP, DRD1, CPN2, DDB2, SST, LTBP4, SYMPK, FGGY, RASGRP1, STRIP1, TUBGCP2,
KRT17, SP7, BLZF1, OMD, TRGJP2, UQCC1, PPP1R42, SDF2L1, FCF1, RECQL4, CCDC117, KIF5C, AOC2, WARS2, PDE8A, SMIM20, LMO4, FN3KRP, IER5, TDP2, FGD6, INTS8, CALM2, TTC33, IP6K1,
CHIT1, SAT2, MMP14, SGMS2, ZNF335, UBQLN4, CNIH4, RASA2, TACC2, SLC45A4, C18orf54, C2orf15, DTL, EBF4, CENPK, VSIG10L, ITPR1, HARS1, TYMS, C1QBP, SMR3A, RBBP6, TMEM175, NAB1, INTS14,
PLCE1, ADAM17, FAM13B, TRAV13-1, ATP2C2, MAN2C1, GTF2H1, C1orf216, CEP152, GNAI3, ADPRHL1, PBLD, IARS1, PSEN1, NDRG1, OCIAD2, CENATAC, ABLIM3, LRRC75B, ZWILCH, SLC23A2, NEFM, FKBPL, RCCD1, TMEM38B,
SNX14, ZC3H10, PRND, ZBTB32, ZNF821, ATOSA, INTS10, PPIL2, FOXI2, METTL4, CDC42, KIAA1217, ATP2B3, RNASEH2A, NDOR1, UCHL5, BTBD1, CAV2, ERN1, NUFIP1, ALDOC, NPFF, TPGS2, TMEM178B, ZSCAN12,
MYBPC1, HOXB6, EIF4EBP1, SLC2A8, DHRS11, HSDL2, LITAF, CAP1, CSF2RA, NT5C3A, FOXO3, USP40, RBM11, ANKRD37, CXCL11, ATP6V0A4, LRRN4, CAPN7, HIRA, WWC3, PAPOLA, RRAS, RMC1, SPAG7, LAMA5,
CXCL17, RAB14, VDR, NUDT5, PRDM8, SELPLG, FDXR, BET1, DDX60L, ANKEF1, RABL6, DKFZp434P228, U2AF2, INAFM1, SAMD7, RAPGEF3, BNIP3, KCNMB2, CLTCL1, GPR148, RBBP8NL, RHNO1, VWA5B2, SERF2, RPS17,
MRPS16, NHERF4, SLC17A9, ARFGEF1, G6PD, PSMG2, CLDN7, TSC22D2, DDIT4, ARMC6, SHC3, CCDC127, RPSA, ZNF408, AVIL, ESS2, TDG, SERPINH1, DHODH, PPP6C, SSMEM1, ITGB8, NUP35, CYP4F11, COL4A3,
C19orf38, TRIM67, HAPLN1, TRPC1, RHBDF2, TMEM51, ARFRP1, COL20A1, B3GAT1, CLK4, PCM1, HAUS5, ZNHIT3, AR, METTL23, STK3, PTK2B, ITPRID2, FKBP2, MOCS3, PITPNA, IREB2, UGT1A8, UGGT2, SARNP,
DUSP7, PKM, RPL39, MMP24OS, LHX5, DEPDC1B, CA2, LRRN1, SLC25A4, WDR53, CRELD2, BACE2, STMN4, MYZAP, TAMALIN, EPC1, C19orf85, C2CD3, WASF2, KMT5A, MXD1, ZNF8, ZNF337, PLSCR4, TMEM91,
NIPA2, C17orf100, DNAL1, FBXL17, SOD2, PAAF1, NRG4, NFKBIA, ZNF691, INPP5D, FLYWCH2, MIB2, MED13L, CCN1, AGPAT4, RFC3, KIF1C, RHBDF1, TGFB1, LRIG1, TLR1, NUP50, CBX3, ZNF558, SLC9A5,
PPP1R27, ATF6B, SLC25A37, ZFPM1, SRP14, ZNF711, ARHGAP18, PCSK1N, CCNB1, SLC35E3, JPT2, DTX2, ABCB6, MST1R, FOXJ1, PRDM4, GFOD1, VSTM4, CASTOR1, TMEM209, NES, HBZ, KBTBD2, PPP1R36, AKT2,
MEP1A, FLNC, ATN1, MINDY3, MLLT3, SSH1, CD274, NEUROD4, DCAF16, PDPK1, BLOC1S1, SLC4A1AP, RANBP3, POPDC1, CYBA, TPP1, VPS51, PAX9, SRRT, PAFAH2, MAP4K5, DGUOK, RGL2, CHDH, PTPN11,
ACCSL, CCDC192, DIXDC1, EPN2, YWHAB, NUPR1, DRC1, XRCC6, LRBA, KIFC3, SPSB3, GMPPB, COG3, SLC5A6, TUFT1, ITGB4, FOXD1, VPS4A, PCDH9, ADAM32, TMEM63B, SMTNL2, THOC6, MPP1, ADAMTSL3,
TMEM243, PIGS, DUSP8, DTD2, STARD9, CCSAP, FAIM2, EGF, SECISBP2, RPAP2, TLE1, TLR4, FKBP15, CYP2E1, TXNDC12, CDC25C, ACSF3, ANXA7, CTDSPL, TMEM244, ZBTB25, KLRG2, CFH, IL23A, METTL17,
SLC26A8, ZNF283, HSF4, ADGB, MACROD1, SOCS3, CYP2J2, RIOK2, COP1, PCDH1, AKR1C2, C10orf53, MAML3, SFN, UGT2A3, FOXL1, KIAA0040, WDHD1, UCHL3, UBL4A, MPDU1, RIMS3, RPL4, STK16, RNF168,
SLC16A10, GAS1, STAC2, FANCC, PLSCR2, UROS, C1R, TTC1, DLG1, ZNF280B, TRPM7, ADAP2, TMEM272, ALPK2, CCM2, TSPAN7, ABCF3, NMT2, TUNAR, MOSPD2, NDUFB7, SLC1A4, TMEM258, C2orf68, PHF7,
MMS19, PGAP2, ERMP1, CRKL, PRRC1, INKA1, NPRL3, SELENOI, CD63, FUT7, ZNF93, GGT1, TRNAU1AP, LINC02693, SPCS2, SCML2, NDE1, DNAJC8, XRCC4, MT1X, KXD1, TRBV5-4, SNAP47, ZFYVE26, MT1B,
WIF1, TAF15, RANBP10, TSR2, SERPINE2, SFTPB, CCDC59, MSL2, HMGN1, ISG20, ZBTB14, JUP, ETFBKMT, FOSL2, SKI, NME6, MORN3, TRAM2, PHLPP2, SNX9, GLCE, PEX12, ZWINT, ATP6V1D, TARDBP,
LPP, CLGN, KRTAP4-9, TMEM106A, TXNDC5, MOCS2, PRSS42P, PLIN3, BORCS6, LILRB1, H2AZ1, LEMD3, VWA7, DDRGK1, UBE2E1, SEPTIN10, ARHGEF12, SULT1A2, MARK1, HJV, GRHL2, TEX261, CWC22, BEGAIN, SMCO2,
GADD45GIP1, PUM3, SHISA3, PFN4, HMGB4, KNTC1, SERPINB9, ELMO2, ADAM23, PRPF18, ZCRB1, DDX18, UBA6, IP6K2, RBM5, SEC31B, TCP11, FAM162A, TCTN1, ZNF235, MALSU1, TSG101, IQCC, B3GALT4, TRABD2A,
TMEM132D, HEBP1, RBM47, ORMDL2, CSNK1G2, NDUFA5, ZNF267, FAP, SULT2B1, DENND1B, KDM2B, PRDM11, TMEM132A, ZC3H15, RIN3, IDUA, LCN8, SPTBN5, NME7, MRPL24, SAA1, NAE1, SDHD, MARS1, RNF114,
METTL22, LNX2, TRAPPC9, DENND10, DDI2, WDR70, PFDN4, RNF6, KANSL3, TPCN1, GAREM1, MAP1LC3A, EPHB4, EIF2B5, H2AC4, ZNF781, TBC1D7, NECAB2, SLC5A5, TRAF2, ATP5F1B, PITPNC1, SERPINA12, SUGP1, DEFB116,
MSANTD2, CALCB, FOXN1, FANCA, HECW2, LYSMD4, ZNF33B, ELMO1, LMBRD1, HEYL, ZHX1-C8orf76, ZNF440, BBOF1, CCZ1, RBM10, SYNJ1, TMEM52, LSM12, AATF, TBATA, CSDE1, SPG11, TNFSF15, SAXO2, MDP1,
LAS1L, CASP10, ADAMTS16, OSCP1, CDC20, LARP4, SSRP1, TMC6, UBLCP1, CFAP57, WSCD2, APIP, OGG1, APBB1IP, TCOF1, HNRNPA3, CENPV, SLFN11, ELP5, ERI2, ARHGDIA, UST, BMPR1B, RECQL5, LEPR,
THOC7, BAIAP2L1, ARHGEF10L, C3orf80, ACYP1, TMEM265, IPO7, BABAM2, TAF12, TTI2, IL12B, MOCS1, RCBTB1, NDFIP1, NOVA1, EIF4H, TMEM86B, GPR146, GPR39, FLOT2, ARL6IP6, DAZAP2, G2E3, RPL31, CRHR2,
CARD10, PSRC1, SRSF6, RPL21, B3GAT3, LARGE1, MXD3, CD44, MLH3, ATP6V0E1, POMK, WDR44, CSRNP2, GSTA4, STMN1, ALX4, SNRPC, ERAP2, PPCS, PRKAR2B, NCOA7, ADPGK, PLCXD3, ZNF169, ACTR6,
P4HA3, TMEM134, HDAC11, KHDRBS2, IER2, GAN, F3, HSPB1, LAPTM4B, MPV17, LUZP2, PDZRN3, MACO1, TLR6, ZNF395, SIPA1L1, ZYG11B, CCL28, ADRA1D, CCDC88A, DHRS4, H2AC1, IMMT, CHRNB4, MME,
RALB, CAPN14, DDX5, IGF2BP3, EPC2, UBR4, VPS37B, REM2, SLC39A10, IRF6, SLC49A3, PLD1, GCG, PI3, TMEM131L, FGF8, GATA2, AP2B1, SELENBP1, SOX8, CYTH3, DRC8, ITGA2, KLK6, CCL15,
ABL1, TENT5C, MTFR1L, TESC, AKT3, DHX36, HMGN2, GINS3, PROSER1, SP5, TOX3, SLC25A10, MTMR3, AMBP, ASPSCR1, MET, SYN2, NOXO1, PLOD1, MEX3B, ERCC2, PSPC1, EFEMP2, KLHL27, PITPNM2,
SNX4, MRPL39, LOC400499, ATP23, MECR, ZBTB16, PLPPR2, SAYSD1, COMT, PTGR3, FYRD1, WDR3, STH, MAPKAPK2, PCDH12, DAZAP1, CDCA5, CDC42BPB, RBFOX2, RPF1, PCDHA9, SYNRG, CFAP91, COTL1, SPINT1,
PHLDA3, PBX1, SMIM31, RPL22L1, CAPS, ZNF547, LRRC15, MFAP1, SLC6A6, ACAA2, SNRPD1, HSPA13, PTP4A1, VSNL1, EOLA2, ACTN2, PIAS4, CXCL3, TEX38, MYL6B, CSNK2B, SGTA, CRLF1, KBTBD11, MCRIP1,
CCL25, NUBP2, MAP3K12, RPS21, MEGF8, SPATA31A6, C8A, ATAT1, ARHGEF4, PIAS1, CYP2R1, CRACD, IQCK, CHN2, NIPAL3, OVGP1, AMN, FOXC1, JSRP1, GARIN2, ARC, DMAP1, UVSSA, RAB1A, BCAR3,
CYLC2, PALLD, ZNF251, KLHL6, DNAJC27, FYN, DIAPH3, SLC25A29, DHRS2, ATOH8, CYP2W1, POMP, POU1F1, NAP1L5, FNBP4, NEMP1, L3HYPDH, ZNF570, MBD5, GCM2, ARL2BP, TMEM240, MRAP, MARCKS, SH3PXD2A,
THUMPD2, MCM10, RPL36AL, H2BC9, GSK3A, TMEM266, CACNA1D, HNRNPL, METTL6, FUT4, PPP4R1, C19orf84, CLCA4, MRPL34, CD34, CAMK1D, EPRS1, TAB2, PODXL, RASSF1, PER1, TMEM168, TAF4B, MRGPRF, DHX15,
PLA2G12B, INPP5E, SLC35F1, CIBAR1, ZRANB3, DNAI1, AVL9, MED30, TTBK2, S100A3, BCAT1, DCAF11, SPRYD4, FUBP1, TMIE, RXFP1, SIX1, TBK1, CCL26, MGME1, FZD5, C2orf76, RIMKLA, NR2C2AP, PRRC2A,
CATSPERG, C7orf25, FBXO39, AQP6, DNAJB13, CLINT1, PDZK1, TMPRSS11F, RAB28, B4GALT1, CD9, C11orf68, TEX22, BMS1, PCSK2, CMBL, PRDM12, SMDT1, AMMECR1, ANGPTL8, WDFY3, CYB5A, DSCAML1, BCAS2, P2RX1,
CNPY2, C5orf22, ZNF45, UMODL1, IQGAP1, TADA2B, TMEM101, ATP2B1, ENO3, ADGRV1, MED9, MDFIC, CBX7, TRAK2, FGFR4, S100A4, PIK3R5, HSPE1, INTS1, ANXA6, NRIP1, NCAPH2, TDRD5, BTN2A2, TYW2,
ACVR1C, ZNF425, PURG, TBC1D25, POLR2D, ZNF670, WDR35, SLC27A2, TAF11, ADAMTS5, NEXN, C1orf50, SLC25A12, ACVR2B, TREX2, ZBTB11, TMBIM1, EEF1B2, TAF9B, MIA3, RNF32, DCAF13, MYH10, THAP4, NMBR,
CCDC22, ABCA5, KRT222, TMEM182, MTBP, RAB22A, C12orf57, LRFN4, ARHGAP32, NDUFA12, RHOB, DOK4, BORCS8, NBR1, TIA1, EML2, IRX2-DT, PLEKHO2, TIMP2, TMEM169, DPCD, RMP64, CPXM2, DENND4B, RBM4B,
ATP8A1, MT-ND2, PSAP, OPN4, SLC35D1, MAP3K11, LRRC28, LNPK, PARVA, ZDHHC9, POLE4, EFCAB14, USP35, DIPK1B, HCST, ACOT2, WSB1, MOSPD3, USP14, DLG4, PRR11, SYS1, EEF1A2, ICA1L, ANKRD18B,
TLE2, NKIRAS1, CWF19L1, PHETA1, PBDC1, KRABD4, MTRF1L, KRABD3, GPR55, CGB3, CCNF, MARK4, SLC25A28, C2CD5, CHP2, LRFN2, INTS11, ZNF813, LOXL2, FAM114A2, NEK5, CDCA2, FAM180A, TBX18, LRSAM1,
PECAM1, TMEM170A, IFIT1, MAP1S, TEAD3, LARP7, BNIP1, DNAJB12, ZNF705A, CCDC142, PVR, NECAB1, HILPDA, FREM1, PRR5L, UNC5CL, SIL1, CNIH2, MIR1915HG, ATF7IP, KRTAP22-1, SLC13A4, KIF11, IDO1, F12,
EYS, WDFY4, KCNIP4, MBLAC2, GPAT3, IL12RB1, COL13A1, CDK18, ANPEP, DMKN, DIRAS1, CHRNA6, BNC2, ROBO3, QRICH2, BSDC1, FEZ2, TRAJ49, DAB1, NUP88, TAP1, NOS2, C9orf78, NXPE2, PLPBP,
TEKTIP1, CFAP53, SPAG5, TERF2, NAPSA, ZGPAT, GALNS, ARPIN-AP3S2, SRPK2, ANTXRL, FUCA2, ZDHHC6, MNS1, CCDC69, ELK3, DEFB124, DEAF1, RXRA, MUTYH, MLYCD, SUGP2, CEP41, YARS2, CCDC112, CDKL5,
ZNF517, DPH2, RHBG, TPM3, RPAP1, BAP18, TEX9, TMPRSS13, MAP3K7, CLK1, RNH1, OST4, TMCC3, ACVR1, SPOP, STAG2, MIIP, SERPINF2, ARHGAP25, ANKRD28, CASC3, DHRS3, DLGAP2, STMN2, PPP4C,
NCBP2L, MTERF4, ZACN, TMEM60, P4HB, TGIF1, ETV3, SAA2, SLC16A6, ARHGEF40, GAK, DNAJC12

Transcription factor: JUND (JunD proto-oncogene, AP-1 transcription factor subunit)
